# ZNF697 (zinc finger protein 697)

Organism: Homo sapiens
Source: ChEA3 tissue library, other lower GI
Content: genes co-expressed with the factor in samples of this tissue

Co-expressed genes (300):
WDFY1, FRS2, FKTN, MEX3C, GSK3B, ZKSCAN8, SOCS5, TNPO1, RNF38, FAM171B, MTMR2, BMPR2, SLC71A1, MAPK8, KLF12, LNPK, MTMR6, ZFR, DCTN4, DESI2, PANX1, CUL4B, SAMTOR, ITGAV, PHTF2,
SMIM13, MAP3K7, GNAQ, TNKS2, CACNA2D1, ATP6V1C1, SEL1L, POLR2M, SLC22A15, RFX7, STRN, RBPJ, ZBTB33, WDR26, ACAP2, AFF4, HCFC2, LATS1, BPNT2, ITGB1, SMAD5, HS2ST1, PRRC1, NEDD1, GTF3C4,
PYGO1, PJA2, SCYL2, BTBD1, SLC36A4, RBBP9, SOS1, QKI, ZBTB41, LEMD3, ATP11C, RB1, PRKCI, PPP3R1, MIB1, SMARCAD1, ZBTB2, WDR47, ADAM17, UBE2G1, MOSPD2, FEM1B, CEP120, ZNF12, PAIP1,
UBTD2, UBE4A, MANEA, OSBPL8, ATP7A, QSER1, BRAF, PTAR1, TNKS, CDK19, ANKRD28, SPATA31H1, ZNF449, UBE2D3, ZXDB, ATF2, FBXO30, SLC25A46, AKAP11, SNX18, RYK, ZNF518B, ATAD1, GNA13, SACS,
XPO4, LRCH2, HECTD2, RBM27, RAP2A, SEPTIN10, CPNE3, SMARCA5, MMGT1, PLEKHA8, GPR180, EXOC5, EPC2, TMEM184C, KPNA4, COG6, ZNF354C, RNF139, C5orf22, RAB22A, UBXN2B, ZFP1, PPP3CB, PPP2R5E, ASAP2,
TBC1D23, GNPDA2, CLIC4, DPP8, POT1, FBXO11, FGF2, CUL2, KLHL9, RBM18, NUP58, RANBP9, HAUS6, SEC24B, SMAD4, ZSWIM6, NAA30, TMED8, WAC, CCNJ, CDK14, GABPA, TWSG1, CAMSAP2, ZMYND11,
PRKAR1A, EPM2AIP1, RAB8B, ANKRD13C, BRWD3, SLC30A6, FHIP2A, KATNAL1, ARL5B, C6orf120, DCUN1D4, CEP170, WDR36, MINAR1, INTS8, TMEM106B, RECK, TMED7, HYCC1, LTN1, FAM8A1, CUL3, LANCL1, TMEM117, PRKD3,
TRPC1, ERGIC2, ABCE1, PIK3CA, CSDE1, NEK7, TBCEL, LIN54, PIGK, CDK17, TEAD1, RB1CC1, CHIC1, INPP5F, SS18, MED23, NEMP1, UBXN7, ZNF25, BNIP2, MDFIC, CDC27, DDR2, ASB7, NFYA,
ANKIB1, ZDBF2, UBE3A, GULP1, EIF2AK2, ZYG11B, SPART, ZHX1, MSL2, ZDHHC2, YWHAQ, PRDM10, ZSCAN26, SLC30A7, G3BP1, USO1, NMD3, MAP4K5, TMTC3, TMEM263, FBXL3, BLTP3B, TENT2, PDS5A, RNF11,
RP11-598P20.3, FBXO28, ZDHHC17, MARCHF5, ELMOD2, TIPRL, RBMS1, IPO8, UBQLN1, EFR3A, IPO7, CNOT6, SPRED1, ST6GALNAC3, RLIM, ARMC1, RNF111, CASD1, DCLRE1A, HNRNPLL, CGGBP1, MBTD1, RRM2B, SNX13, TRMT1L,
HSPA13, TOPBP1, ZBTB21, VEZF1, PCNX4, MARCHF7, BICC1, TOP2B, MFAP3, ZNF112, ZNF184, INTS2, POGLUT3, GTF2H1, TMX3, FNIP1, ZFP28, NRAS, DCAF16, RASA1, YES1, TAF9B, ZNF17, SLAIN2, TSPYL5,
LRRC8C, SLC35A5, TMEM64, FBXL17, RAB12, SNTB1, ZBTB11, ATMIN, MED13, MAP2K4, IMPACT, CLOCK, MINDY3, ZBTB44, SLC25A40, ZNF260, LYSMD3, ZNF770, ZNF510, CAND1, RWDD4, GUF1, SEC23IP, ADAM10, FAM20B
